Organism: Homo sapiens
Source: ChEA3 tissue library, liver
Content: genes co-expressed with the factor in samples of this tissue

Co-expressed genes (300):
RP4-800G7.2, GIGYF1, PPP1R37, MAU2, IFT140, MAPK8IP3, ZMIZ2, SIN3B, ZNF335, PACS2, STK36, WIZ, SLC12A9, MYO9B, DHX34, MED15, PRKD2, CC2D1B, SCRIB, LEMD2, ZNF282, AP4M1, TRIP10, TEAD3, RNF44,
INPPL1, ZNF142, MINK1, FCHSD1, BICRA, LZTR1, INPP5E, HDAC7, CSNK1D, CACTIN, NISCH, PRPF40B, TNPO2, TSNARE1, LENG8, AP5Z1, MAP3K10, SH3GLB2, XAB2, GOLGA2, AGAP3, AXIN1, UNKL, MIB2, TAOK2,
ZNF362, MZF1, STRN4, PIP5K1C, SH3BP5L, SFSWAP, TJAP1, ZNF777, PKD1P6, SSH3, BTBD2, PPP1R13L, ZNF213, SGSM2, PPP1R12C, CPSF1, DYRK1B, SEMA4C, MAP2K7, U2AF2, PRAG1, GAK, LRRC56, PPP2R3B, NUMA1,
WDR6, MUS81, ZNF251, IQCE, CUEDC1, ANO8, FBRS, CLASRP, SART1, ZNF384, ZBTB22, RGL2, HNRNPUL1, AHDC1, TNRC18, TSC2, KMT5C, EME2, NUDCD3, PRR14, ZSWIM4, PLXNA3, CNOT3, SYNGAP1, CSNK1G2,
INTS11, GGA3, PIEZO1, KLHL22, DVL1, DENND4B, CAPN10, ARHGEF11, PIGG, NRF1, TBC1D10B, NPIPA1, DMPK, NCKAP5L, CCDC71, GLI4, DMWD, CRAMP1, SACK1H, BRD9, OSBPL7, TIGD5, FBF1, KRABD3, MAP3K6,
ATXN2L, ANKS6, QARS, FBXO46, MTA1, CAPN15, ZBTB12, CEP131, TAF6, RP11-1212A22.1, HIP1R, KIFC2, SAMD4B, DOCK6, CLCN7, CCDC97, ZNF316, MMS19, HMGXB3, MED22, ZNF865, TYK2, SUPT5H, CHTF18, SMARCA4,
RAI1, PTPN23, SSBP4, PLCG1, PACS1, NFKBIL1, ATXN7L3, DGKZ, ABCC10, ANKRD23, UNK, SMG5, WHRN, MYO19, SMPD4, FLII, NBEAL2, ATF6B, ZDHHC8, DOT1L, TELO2, TBKBP1, DCAF15, DVL3, BAG6,
WDR90, MPRIP, AKAP8L, RNF216, SRC, TUBGCP6, RANBP3, FBXO41, MICALL2, NPEPL1, DTX3, SH2B1, KLC2, CIC, ZBTB17, PLCB3, PKN1, YJU2B, ARAP1, LRCH4, MIER2, PLXND1, EXOC3, C1orf159, PPARD,
ASB16, ACAP3, DLGAP4, PKD1P1, ARHGEF18, LIMK1, TESK1, CIZ1, PPP6R1, JADE2, TRIM28, MED25, CUL7, ZNF598, EHMT2, RHOT2, MEN1, CTB-50L17.10, TPCN1, DAGLB, RHBDF2, TMEM259, IFT172, ZNF496, SETD1A,
CC2D1A, SIPA1L3, PCED1A, ANKRD11, SLC39A13, GOLGA3, ENTREP3, ZNF707, CHD3, SNX33, ZC3H4, KHDC4, CLCF1, E4F1, IP6K1, RP11-514P8.6, SBF1, CCDC78, ZBTB4, AKAP8, TECPR1, CSNK1E, PRKRIP1, DNAAF5, BRF1,
RBM10, PLXNA1, RNF31, SUN1, GDI1, INO80B, SNAPC4, SLC26A6, DGKQ, GGA1, TRIM65, DCTN1, KATNIP, FRS3, MROH6, ASIC3, PCNX3, MED26, SRRT, AC004985.12, FSCN2, FGD1, PLOD3, SUGP2, MROH1,
RIC8A, PI4KB, RABEP2, ZNF646, RAP1GAP2, CEP250, GTF3C5, ANKZF1, FAM156A, RAB35, FAM50A, CLK2, HDAC10, CYTH2, FBXL6, PLEC, MAST2, ATG4B, DVL2, ZBTB47, SBNO2, PLA2G6, WDR27, XRCC3, WASH2P

Transcription factor: ZNF783 (zinc finger protein 783)
